Organism: Rattus norvegicus
Source: Alliance of Genome Resources disease annotations
Evidence codes: IEA electronic annotation

Associated genes (17):
- Akp3 (alkaline phosphatase 3, intestine, not Mn requiring): implicated via orthology, IEA based on PHO8 (Sce)
- Alpi (alkaline phosphatase, intestinal): implicated via orthology, IEA based on PHO8 (Sce)
- Alpl (alkaline phosphatase, biomineralization associated): implicated via orthology, IEA based on PHO8 (Sce)
- Alpp (alkaline phosphatase, placental): implicated via orthology, IEA based on PHO8 (Sce)
- Arhgap28 (Rho GTPase activating protein 28): marker via orthology, IEA based on ARHGAP28 (Hsa)
- Epb41l3 (erythrocyte membrane protein band 4.1-like 3): marker via orthology, IEA based on EPB41L3 (Hsa)
- Gstm5 (glutathione S-transferase, mu 5): implicated via orthology, IEA based on GSTM3 (Hsa)
- Hgf (hepatocyte growth factor): marker via orthology, IEA based on HGF (Hsa)
- Kmt2d (lysine methyltransferase 2D): marker via orthology, IEA based on KMT2D (Hsa)
- Mn1 (MN1 proto-oncogene, transcriptional regulator): implicated via orthology, IEA based on MN1 (Hsa)
- Mtrr (5-methyltetrahydrofolate-homocysteine methyltransferase reductase): implicated via orthology, IEA based on MTRR (Hsa)
- Nf2 (NF2, moesin-ezrin-radixin like (MERLIN) tumor suppressor): implicated via orthology, IEA based on NF2 (Hsa)
- Smarcb1 (SWI/SNF related BAF chromatin remodeling complex subunit B1): implicated via orthology, IEA based on SMARCB1 (Hsa)
- Smarce1 (SWI/SNF related BAF chromatin remodeling complex subunit E1): implicated via orthology, IEA based on SMARCE1 (Hsa)
- Spon2 (spondin 2): marker via orthology, IEA based on SPON2 (Hsa)
- Xrcc1 (X-ray repair cross complementing 1): implicated via orthology, IEA based on XRCC1 (Hsa)
- Xrcc3 (X-ray repair cross complementing 3): implicated via orthology, IEA based on XRCC3 (Hsa)

Further genes annotated to more specific terms (4):
Pdgfb, Pten, Sufu, Tp53

Disease: meningioma
A central nervous system cancer that are manifested in the central nervous system and arise from the arachnoid cap cells of the arachnoid villi in the meninges.
Identifier: DOID:3565
Synonyms: meningiomas; meningiomatoses; meningiomatosis; meningothelial cell tumor; multiple meningioma; multiple meningiomas
Parent terms: is a central nervous system cancer; is a Nerve Tissue Neoplasms; is a Vascular Tissue Neoplasms; is a Meningeal Neoplasms
Child terms with annotated genes: familial meningioma (6); meninges sarcoma (1)
